Organism: Homo sapiens
Source: Rat Genome Database disease ontology annotations
Evidence codes: IAGP association of genotype and phenotype

Genes annotated directly (1):
- PHACTR1 (phosphatase and actin regulator 1): IAGP from ClinVar; IAGP from OMIM; IAGP from ClinVar PMID:25741868

Disease: developmental and epileptic encephalopathy 70
A developmental and epileptic encephalopathy characterized by onset in the first months of life of of epileptic spasms or seizures, hypsarrhythmia on EEG, severely delayed psychomotor development with impaired or absent walking and language skills, and moderate to severe intellectual impairment that has material basis in heterozygous mutation in the PHACTR1 gene on chromosome 6p24.1.
Identifier: DOID:0112206
Synonyms: DEE70; early infantile epileptic encephalopathy 70; EIEE70; PHACTR1-related condition
Parent terms: is a early infantile epileptic encephalopathy; is a autosomal dominant disease; is a developmental and epileptic encephalopathy
